Gene list: dusp6
Organism: Homo sapiens
Source: Harmonizome dataset GeneRIF Biological Term Annotations
Set type: biological term
Association: gene-biological term associations from literature-supported statements describing functions of genes
Measurement: association by literature curation
dual specificity phosphatase 6. The protein encoded by this gene is a member of the dual specificity protein phosphatase subfamily. These phosphatases inactivate their target kinases by dephosphorylating both the phosphoserine/threonine and phosphotyrosine residues. They negatively regulate members of the mitogen-activated protein (MAP) kinase superfamily (MAPK/ERK, SAPK/JNK, p38), which are associated with cellular proliferation and differentiation. Different members of the family of dual specificity phosphatases show distinct substrate specificities for various MAP kinases, different tissue distribution and subcellular localization, and different modes of inducibility of their expression by extracellular stimuli. This gene product inactivates ERK2, is expressed in a variety of tissues with the highest levels in heart and pancreas, and unlike most other members of this family, is localized in the cytoplasm. Mutations in this gene have been associated with congenital hypogonadotropic hypogonadism. Alternatively spliced transcript variants have been found for this gene. [provided by RefSeq, Jan 2014] (NCBI Entrez Gene Database, 1848)

Genes (10):
- DUSP5 (dual specificity phosphatase 5)
- DUSP6 (dual specificity phosphatase 6)
- ETS1 (ETS proto-oncogene 1, transcription factor)
- ETS2 (ETS proto-oncogene 2, transcription factor)
- HES7 (hes family bHLH transcription factor 7)
- MAPK1 (mitogen-activated protein kinase 1)
- MAPK3 (mitogen-activated protein kinase 3)
- MAPK7 (mitogen-activated protein kinase 7)
- MESP2 (mesoderm posterior bHLH transcription factor 2)
- MKI67 (marker of proliferation Ki-67)
